regulation of mitotic cell cycle (GO:0007346)
Mus musculus, miEAA, GO Annotations indirect mature

microRNAs (86):
mmu-let-7c-5p, mmu-miR-10b-5p, mmu-miR-1192, mmu-miR-1195, mmu-miR-1199-5p, mmu-miR-122-5p, mmu-miR-124-3p, mmu-miR-129-1-3p, mmu-miR-129-2-3p, mmu-miR-129-5p, mmu-miR-136-5p, mmu-miR-138-5p, mmu-miR-140-5p, mmu-miR-146b-5p, mmu-miR-149-5p, mmu-miR-155-5p, mmu-miR-15a-5p, mmu-miR-17-5p, mmu-miR-181a-5p, mmu-miR-1896, mmu-miR-190a-5p, mmu-miR-195a-5p, mmu-miR-199a-5p, mmu-miR-19b-3p, mmu-miR-200a-3p,
mmu-miR-203-3p, mmu-miR-204-5p, mmu-miR-210-3p, mmu-miR-217-5p, mmu-miR-22-3p, mmu-miR-221-3p, mmu-miR-222-3p, mmu-miR-223-3p, mmu-miR-24-3p, mmu-miR-26a-5p, mmu-miR-290a-5p, mmu-miR-291a-3p, mmu-miR-291b-3p, mmu-miR-292a-5p, mmu-miR-294-3p, mmu-miR-295-3p, mmu-miR-298-5p, mmu-miR-29b-3p, mmu-miR-301b-3p, mmu-miR-302d-3p, mmu-miR-3064-5p, mmu-miR-3082-3p, mmu-miR-3082-5p, mmu-miR-3085-3p, mmu-miR-3087-3p,
mmu-miR-3089-5p, mmu-miR-3106-5p, mmu-miR-3110-5p, mmu-miR-3113-5p, mmu-miR-324-3p, mmu-miR-335-5p, mmu-miR-3470a, mmu-miR-3470b, mmu-miR-3473c, mmu-miR-34a-5p, mmu-miR-363-5p, mmu-miR-384-3p, mmu-miR-425-5p, mmu-miR-449a-5p, mmu-miR-451a, mmu-miR-466d-5p, mmu-miR-466f, mmu-miR-466i-5p, mmu-miR-466k, mmu-miR-466l-5p, mmu-miR-495-3p, mmu-miR-503-5p, mmu-miR-5098, mmu-miR-5119, mmu-miR-5125,
mmu-miR-5135, mmu-miR-546, mmu-miR-6951-3p, mmu-miR-706, mmu-miR-709, mmu-miR-7116-3p, mmu-miR-758-3p, mmu-miR-7650-3p, mmu-miR-7b-5p, mmu-miR-876-3p, mmu-miR-9-5p
